cullin family protein binding
Xenopus laevis, Gene Ontology annotations

Binding to a member of the cullin family, hydrophobic proteins that act as scaffolds for ubiquitin ligases (E3).

Identifier: GO:0097602
Parent terms: is a protein binding
Aspect: molecular function
Evidence codes: IEA electronic annotation; ISS sequence or structural similarity

Genes annotated directly (1):
- dcun1d3.L (DCN1, defective in cullin neddylation 1, domain containing 3 L homeolog): enables, ISS

Genes annotated directly: enables, IEA (5):
anapc11.L, dcun1d1.L, dcun1d2.L, dcun1d2.S, dcun1d1.S
